methane
Homo sapiens, DSigDB

Evidence: text mining of abstracts

Genes named with it (186):
- ACKR5: PMID 23240414, 22195731, 21427237, 21054825, 24669321, 22610611
- NOC2L (NOC2 like nucleolar associated transcriptional repressor): PMID 23196247, 22329538, 22200124, 22097462, 21936058, 21866945
- HSPA4: PMID 21377533, 22205502, 22561700, 20388549, 20045066, 21968257
- MTR: PMID 22298591, 21640123, 23970504, 21471289, 20853870, 22860162
- SPRR2A: PMID 21749232, 20456057, 22329838, 20696939, 20221686, 22468536
- SLC52A2: PMID 21812287, 21757254, 23128370, 21328929, 24721829, 24681028
- CBX8 (chromobox 8): PMID 24504670, 24758034, 24758034, 24990505, 22508441, 22508441
- GNS: PMID 23081877, 23381093, 21939228, 21438513, 21595727, 23338965
- SLC25A20: PMID 22312808, 23158328, 22999465, 22245835, 20542631, 24662758
- FST: PMID 24931807, 20819162, 23137524, 23693102, 24260341, 24456931
- LNPEP (leucyl and cystinyl aminopeptidase): PMID 22930049, 20501044, 24314121, 20349339, 19844802, 23755253
- NDUFA5: PMID 23505622, 21986817, 22007402, 20971198, 19914817, 23300636
- FTO: PMID 23257906, 24645343, 23017238, 22827848, 23619745, 23619745
- CYTL1: PMID 22384985, 22476737, 24116017, 23896597, 23954860, 24030689
- ISG15: PMID 23973914, 20442246, 24996122, 23116479, 23838146, 22020051
- FLT3LG: PMID 24181170, 24416189, 24098598, 20005646, 20888150, 21977048
- LEP: PMID 23583470, 20403358, 23051589, 23201187, 20840870, 20506200
- SNRPB: PMID 25010133, 20138508, 21436555, 21751714, 21708458, 23122206
- ASPA: PMID 23046640, 20607176, 20582342, 21592662, 22372914, 23481211
- PRSS3: PMID 19913635, 23555095, 21360114, 22542751, 24045127, 23897468
- NHS: PMID 24802491, 22300669, 21329132, 21645342, 23101165, 20155524
- LDHA: PMID 21645626, 20884135, 22799765, 22407301, 24223716, 21121320
- CD8A: PMID 21316389, 19766193, 22693625, 20883716, 24809845, 22233512
- AKR1B1: PMID 23199477, 21726755, 22794275, 22877366, 24555532, 20417210
- TRIP10: PMID 22925854, 19455433, 22128531, 22242874, 24801408, 23892147
- SLC7A1: PMID 23760537, 23103554, 20137812, 21774325, 23448147, 21304826
- IGFBP1: PMID 22991175, 20375265, 21730259, 20395386, 21391093, 20559434
- ITS: PMID 21853034, 20637295, 20960093, 22675047, 24631854, 22142738
- RHO: PMID 21806916, 21156089, 19740890, 21943415, 22536821, 24583166
- S100A10: PMID 21085792, 22744686, 22494432, 24225114, 24274713, 20800353
- GGH: PMID 24763675, 23051589, 20402230, 21461677, 20702795, 22991175
- ADCY2: PMID 23535312, 23151092, 24671396, 24835595, 23168625, 22450123
- HAMP: PMID 24296437, 24237337, 24314149, 22173271, 23065424, 20430108
- CYCS: PMID 24492631, 21461416, 20398356, 22221911, 24751374, 25079642
- ATP8A2: PMID 21085781, 23555215, 21123911, 23300636, 19748954, 22693034
- HSD17B6: PMID 20466600, 24412239, 21464839, 22885669, 21682764, 22419827
- CDT1: PMID 23386703, 22982973, 24533304, 24088267, 24088267, 23266121
- PCNA: PMID 23520065, 24386162, 22113341, 20375265, 22976928, 22072620
- INS: PMID 20180572, 22499250, 23057864, 21316389, 23809732, 20205726
- DLD: PMID 21779889, 24141269, 20060713, 23294340, 22193832, 22869117
- IGF2: PMID 24200854, 21770049, 22991175, 22639285, 20559434, 20381446
- BCL2: PMID 23982457, 20190405, 22963837, 22512718, 24586269, 19923001
- DHFR: PMID 22505410, 22505410, 22224900, 24615126, 22167646, 21155685
- DNER: PMID 23487916, 22655366, 22414149, 22121726, 20303745, 22217091
- PHETA1: PMID 22228367, 23266854, 25017863, 24995288, 20624477, 22428990
- DSC2: PMID 22324725, 24175633, 20188945, 23478514, 22497141, 20358894
- F3: PMID 23865519, 23130700, 23943017, 21612617, 21689008, 22369894
- FGD1: PMID 20298882, 24218959, 23141306, 22541820, 21145164, 24267058
- LYZ: PMID 20097028, 22107237, 23003993, 20041676, 24362059, 21337304
- GTF2A1L: PMID 23210847, 20038172, 21341779, 23440084, 22097462, 22220749
- KCNJ3 (potassium inwardly rectifying channel subfamily J member 3): PMID 24846283, 21983409, 24534792, 19969323, 20630562, 20832095
- IRF6: PMID 23464527, 21525001, 22982335, 22056942, 21414346, 23065424
- KSR1: PMID 21143738, 22868334, 24113548, 22209070, 24374028, 22325634
- DNMT1: PMID 21315180, 23454620, 22323818, 21735817, 21735817, 23041422
- STAT1: PMID 23933433, 23933433, 23933433, 22925828, 21486047, 22928584
- ASRGL1: PMID 20458460, 22483242, 21725842, 20737426, 22705121, 22937531
- SMC3: PMID 24963949, 20110104, 22908649, 21381675, 22324142, 21215615
- BBS9: PMID 20408913, 24000765, 22468351, 22967597, 23767369, 21133958
- CBS: PMID 23625254, 19777306, 21136162, 24682701, 21804978, 20797482
- PAH (phenylalanine hydroxylase): PMID 21446769, 22056495, 21620541, 23419752, 22840656, 24583710
- TBX1: PMID 24152870, 21421129, 22511073, 23858935, 24245270, 20730228
- ALB: PMID 21770209, 20006436, 20426744, 24438343, 23237505, 20184360
- MAOB: PMID 22137786, 22137786, 22018876, 22018876, 22018876, 20714635
- GLUD1 (glutamate dehydrogenase 1): PMID 22416269, 22091984, 23496088, 22541949, 23274194, 23788272
- MT-CYB: PMID 22940152, 24127548, 21107992, 21637479, 20849962, 21078102
- FLVCR1: PMID 22332842, 22640801, 21408023, 24492155, 23987577
- HLP: PMID 21863748, 24749245, 24027778, 24027778, 22793666, 22348413
- SLC25A16: PMID 22130568, 21676545, 21556348, 22408087, 22385477, 23434717
- DECR1: PMID 23555215, 21798213, 19914817, 21617374, 20078893, 23431111
- POMC (proopiomelanocortin): PMID 24148558, 20971091, 21502294, 23071299, 20840870, 22349935
- CHRM1: PMID 23397906, 21591715, 20855032, 24739017, 22585088, 23311872
- DDR2: PMID 21671577, 22471507, 23357123, 21846175, 21071866, 24726341
- SULT1A3: PMID 20205404, 23396479, 23852805, 19084999, 21341779, 21557347
- XDH: PMID 24140402, 22606015, 23134312, 23174561, 22336723, 22910190
- NR4A3: PMID 23274796, 24747395, 21247761, 22104767, 21713462, 21565683
- TCOF1: PMID 24607378, 24607378, 24533124, 22507566, 22507566, 24834858
- ACHE: PMID 24997974, 24140687, 22831800, 24308918, 23603072, 23973552
- ACE: PMID 23306392, 24660518, 24461319, 20218606, 22863949, 22916342
- TNF: PMID 23632087, 24516871, 20580835, 20426746, 20659567, 20431193
- PTGS1: PMID 21175909, 23777315, 21212982, 20028607, 23802450, 21620507
- EGF: PMID 20868226, 21143032, 20663163, 20883017, 20883017, 20608898
- PMP2: PMID 21348479, 24739053, 21214278, 20104906, 22949382, 22129100
- GCSH: PMID 23452786, 21111142, 24755990, 20456655, 22438039, 21907551
- HLA-DMA (major histocompatibility complex, class II, DM alpha): PMID 22162259, 24068497, 23858903, 23429479, 20004003, 22154482
- NELFCD: PMID 24001580, 22671918, 21489635, 23116479, 22293422, 22066025
- IRF1: PMID 21829722, 21553272, 22925828, 20494444, 21697489, 21262593
- OPTN: PMID 21419923, 23261976, 23261976, 20348309, 23754722, 21419922
- RHOD: PMID 21806916, 23959135, 21105418, 23567021, 24125831, 22409209
- MT-ND2: PMID 20345677, 22580464, 23717447, 24456931, 19654046, 23249327
- CXCR1: PMID 22219824, 22935012, 22395057, 22091099, 20000800, 24729452
- PRL: PMID 20702795, 24361782, 23420569, 22118035, 19969100, 23548829
- ICAM1: PMID 20431193, 23148895, 21421028, 22313677, 22313677, 21054825
- NRG1 (neuregulin 1): PMID 23896042, 24352959, 24393178, 20023131, 21415423, 24492580
- PTPRC: PMID 22775327, 21169006, 22964362, 22326758, 21520943, 23583791
- KAT8: PMID 20358553, 22353854, 20509145, 23469758, 23459705, 21766786
- AHR: PMID 20874759, 20079544, 22825886, 23639409, 21330491, 24268426
- CD4: PMID 23632448, 21099199, 21832995, 23230779, 22671918, 24036498
- NPHS1: PMID 23810032, 23794416, 23999539, 22895198, 22755133, 21507421
- COMT: PMID 21958159, 21622560, 22349227, 21154325, 24354565, 21538606
- IGLL2P: PMID 21067907, 19926213, 23498011, 23665690, 21452035, 22541489
- GPX1: PMID 22851658, 23890534, 24024339, 23943211, 24140687, 21195448
- AATF: PMID 20155524, 24072641, 20089293, 22831800, 22249408, 21575287
- GCK (glucokinase): PMID 23659978, 21728322, 20827055, 21336695, 23383594, 25006000
- CBL: PMID 23882775, 22577878, 21599965, 22813630, 21884834, 21933390
- MAPK3: PMID 22245998, 22245998, 22079183, 24669951, 20190405, 20570722
- PLXNA3: PMID 21252487, 21840654, 21970434, 24054561, 21848299, 21749061
- DNMT3A: PMID 23454620, 23900692, 22963837, 20716949, 21481189, 22090490
- POTEF (POTE ankyrin domain family member F): PMID 21497575, 21497575, 24955540, 24955540, 21722757, 21722757
- MPO: PMID 21819866, 23899898, 22940389, 24176817, 22479306, 22479306
- ROS1: PMID 24747250, 20398356, 21843797, 20638469, 24464499, 19748668
- PLA2G15: PMID 23599026, 21791580, 19815339, 21142071, 22865842, 22119810
- HEBP1: PMID 23246569, 23542748, 21626191, 23032559, 23103053, 23329125
- SIL1: PMID 23573009, 23123125, 24431511, 21704626, 24431495, 21207275
- PRMT1: PMID 20360131, 24937176, 25044481, 21697082, 20812326, 23412876
- APP: PMID 20398356, 21527260, 23242666, 22927075, 20452363, 21800904
- MADD: PMID 20375265, 21818837, 20797482, 24368431, 21730260, 23472083
- HOXD13: PMID 22225820, 21802148, 23411092, 24224767, 22230073, 22945375
- SLC17A5: PMID 23036580, 23603431, 21725842, 20737426, 22705121, 21413511
- ACSM3: PMID 20424783, 22949382, 23032994, 23947824, 22522651, 25014545
- TNNT1: PMID 21673380, 20017517, 22770527, 21046081, 23180087, 20733979
- DDT: PMID 23661411, 22910330, 20734916, 19775787, 24359108, 20205384
- HPD: PMID 22316163, 23200939, 20576281, 21041682, 23875028, 24460328
- SST: PMID 22292046, 24466098, 23716648, 22425506, 24646920, 24753570
- IL10: PMID 21645622, 21511180, 21774812, 24107503, 22142704, 21896333
- AGT: PMID 24868985, 22993043, 21038902, 21963436, 21963436, 22702511
- GSTK1: PMID 23084021, 24119442, 20728199, 21253607, 22310169, 24011529
- SOD1: PMID 23138857, 21206044, 23943211, 20550164, 22525515, 20465226
- KRT12: PMID 21090770, 20465305, 21551294, 21612275, 22515158, 25021577
- CCK: PMID 19896946, 23063626, 21147246, 24303160, 21683151, 24487303
- IL1B: PMID 20580835, 22771966, 19931638, 19897006, 22925647, 20163803
- BHMT2: PMID 23449526, 20621770, 21698793, 22775318, 21818837, 23689031
- MT-CO1: PMID 22095603, 24628716, 24269315, 21463375, 21940778, 24453548
- RUNX2: PMID 21238769, 23760772, 23628497, 22483242, 20499380, 22075542
- CEACAM1 (CEA cell adhesion molecule 1): PMID 24639207, 23064831, 23629922, 23797848, 23884209, 20604915
- CYREN: PMID 22939612, 23161874, 21107933, 23381565, 22056967, 23162140
- BORA: PMID 22649308, 20093471, 20506023, 23071336, 24476890, 24828911
- TSC1: PMID 21909969, 20945317, 24281019, 20302129, 24590895, 20965277
- PSMA7: PMID 24791674, 20686258, 21235544, 24238799, 24633778, 21391242
- CYP2C8: PMID 22310074, 22423626, 22423626, 23504922, 20623799, 20510210
- EREG: PMID 23550804, 24647045, 20302623, 20302623, 23895219, 20821676
- PDC: PMID 23399497, 20542420, 21648431, 23954244, 24059515, 22080340
- STAT3: PMID 24239557, 20456019, 20456019, 24586269, 22016783, 22322442
- ME3: PMID 23300621, 24453206, 24145143, 25058324, 23672475, 24338681
- MS2: PMID 23511729, 21288550, 23030639, 20569966, 24269798, 19892384
- PVALB: PMID 24206019, 24007515, 24733838, 23355398, 22538454, 22154098
- HBB: PMID 22395532, 21235209, 21050128, 23618140, 23199881, 23199881
- CSN2: PMID 22421636, 22066513, 22459848, 24146974, 22169047, 22247168
- KRT6B: PMID 21633469, 24417094, 24158778, 24673664, 22054086, 23683868
- IGLL3P: PMID 24191456, 22459954, 19883056, 22880091, 24050357, 22365637
- ESR1: PMID 23996837, 24794048, 21391096, 21684236, 24268426, 19931550
- SRM: PMID 23001304, 22760433, 21881665, 24786245, 23598207, 24054610
- ISYNA1: PMID 22898013, 24091820, 24581386, 22394288, 24439024, 22016783
- PPARG: PMID 20004720, 24464499, 25023375, 21899329, 20395386, 20078893
- AURKB (aurora kinase B): PMID 20208357, 23271741, 20947330, 22185593, 21864221, 21864221
- TP53: PMID 22331606, 22216101, 24885671, 20621770, 20966538, 20190405
- CFB: PMID 24247646, 24472747, 23579821, 24508760, 21511465, 24045837
- CASP3: PMID 20884135, 20138834, 23182339, 20481456, 21321992, 20190405
- CYP2B6: PMID 21355222, 22008827, 23205935, 20148932, 21280577, 21764946
- SH3PXD2A: PMID 23878927, 23109572, 22750748, 20345376, 22209262, 23291006
- VCAM1: PMID 22263546, 23148895, 21421028, 22313677, 22313677, 22233512
- CMPK1: PMID 21675751, 21632178, 23364465, 22495690, 23272772, 24014465
- YWHAG: PMID 20873038, 24315485, 20510667, 24459992, 20920592, 21466674
- TAS2R62P: PMID 24501183, 24816373, 24816373, 23425592, 23208089, 23322638
- SPAG17: PMID 22868451, 23873305, 20219343, 23447398, 24403217, 24491765
- TAF8: PMID 21303205, 20463765, 20936169, 21255053, 22362936, 21781974
- F9: PMID 21506273, 21506273, 20617261, 24362059, 22068751, 24124139
- SLC38A5: PMID 23296567, 24633612, 24107186, 24164324, 24450361, 24354565
- TYR: PMID 22445847, 23194190, 20176471, 24219276, 20963458, 21614523
- NONO: PMID 20423153, 21683151, 24487303, 21800904, 21609766, 22889301
- IFNA1: PMID 23143471, 23973914, 21078394, 22142704, 19756691, 22504037
- MTHFR: PMID 23262195, 24385849, 23221678, 20797482, 21697299, 19909787
- CROT: PMID 22277925, 22353237, 20497529, 24490686, 20396923, 21486439
- MCL1: PMID 24228783, 24125342, 19923001, 22925647, 22925647, 20978159
- TNFAIP1: PMID 24655798, 21695955, 24788403, 24132576, 21693628, 21178085
- TRAPPC9: PMID 24119499, 20496890, 23469937, 24043804, 22097013, 23295067
- ATP4A: PMID 23462593, 24552353, 21974773, 22536821, 23581993, 22334250
- PRDX2 (peroxiredoxin 2): PMID 24498283, 21040037, 24653315, 23138857, 20362435, 22542822
- CFD (complement factor D): PMID 21034038, 22609392, 20556880, 23126890, 22118898, 24095703
- PR@: PMID 21495767, 22299907, 21605776, 23730186, 22320214, 21046997
- TUBE1: PMID 20518465, 24834310, 23445496, 20579891, 20701987, 21466674
- IL6: PMID 21728322, 21728322, 24278638, 25071917, 24573455, 24161433
- TXN: PMID 25049893, 22450240, 24045127, 22590633, 24679509, 22388182
- CYGB: PMID 22265607, 21175892, 23634773, 23994091, 23182339, 24144559
- CYLD: PMID 20656480, 23862522, 24790944, 24513596, 23208099, 20461827
- CDSN: PMID 21394908, 21962679, 22413224, 24084604, 20851447, 21172719
- HMOX1: PMID 20638469, 20864625, 24669951, 21626191, 21626191, 21054825
